Organism: Homo sapiens
Source: Harmonizome dataset ENCODE Transcription Factor Binding Site Profiles
Set type: transcription factor binding site profile
Association: gene-transcription factor binding site profile associations by binding of transcription factor near transcription start site of gene in cell line
Measurement: transcription factor DNA-binding by ChIP-seq

Genes (2162):
A2ML1, AAA1, AAAS, AADAT, AAK1, AAMDC, AANAT, AARD, AARS2, AARSD1, AASDHPPT, AASS, ABCA1, ABCA15P, ABCA17P, ABCA2, ABCA3, ABCB10, ABCB6, ABCB7, ABCB8, ABCB9, ABCC10, ABCC5, ABCD1,
ABCD2, ABCD4, ABCE1, ABCF2, ABHD14A, ABHD14A-ACY1, ABHD14B, ABHD15, ABHD17C, ABHD18, ABHD3, ABHD4, ABHD5, ABHD6, ABHD8, ABI1, ABI2, ABITRAM, ABL1, ABLIM3, ABR, ABT1, ABTB2, ABTB3, ACAA1,
ACACA, ACAD10, ACAD11, ACADVL, ACAP2, ACAP3, ACAT1, ACBD4, ACBD5, ACBD6, ACBD7, ACCS, ACER2, ACER3, ACHE, ACIN1, ACKR3, ACOT11, ACOT12, ACOT13, ACOT2, ACOT7, ACOX1, ACP2, ACRV1,
ACSF2, ACSL3, ACSM1, ACSS2, ACTB, ACTC1, ACTL10, ACTL6A, ACTL8, ACTL9, ACTN1, ACTR1A, ACTR1B, ACTR8, ACVR1, ACVR1C, ACY1, ACYP1, ACYP2, ADAM11, ADAM12, ADAM15, ADAM17, ADAM19, ADAM23,
ADAM30, ADAM32, ADAM9, ADAMTS1, ADAMTS10, ADAMTS12, ADAMTS14, ADAMTS15, ADAMTS16, ADAMTS17, ADAMTS19, ADAMTS2, ADAMTS20, ADAMTS3, ADAMTS4, ADAMTS5, ADAMTS7, ADAMTS8, ADAMTS9, ADAMTS9-AS2, ADAMTSL2, ADAMTSL4, ADAMTSL5, ADAP1, ADAP2,
ADAT2, ADCK1, ADCK5, ADCY1, ADCY4, ADCY5, ADCYAP1, ADD2, ADGRA3, ADGRB2, ADGRB3, ADGRD2, ADGRE2, ADGRG2, ADGRG3, ADIRF, ADISSP, ADK, ADM, ADM5, ADNP, ADORA1, ADORA2B, ADPGK, ADPRM,
ADPRS, ADRA1B, ADRA1D, ADRA2A, ADRA2B, ADRB3, ADRM1, ADSL, ADSS1, ADSS2, AFAP1L2, AFF1, AFG3L2, AFMID, AFP, AFTPH, AGA, AGAP1, AGAP11, AGAP3, AGBL1, AGBL3, AGBL5, AGFG1, AGMAT,
AGO1, AGO2, AGPAT2, AGRN, AGTPBP1, AGTRAP, AHCY, AHCYL1, AHNAK, AHSA1, AHSA2P, AHSG, AIF1L, AIG1, AIMP2, AIP, AIPL1, AIRIM, AJAP1, AJM1, AJUBA, AK3, AK9, AKAP1, AKAP5,
AKAP8L, AKR1B1, AKR1B15, AKR7A2P1, AKT1, AKTIP, ALAD, ALAS1, ALCAM, ALDH16A1, ALDH1A2, ALDH1B1, ALDH1L2, ALDH3A2, ALDH3B1, ALDH5A1, ALDH6A1, ALDH7A1, ALDH9A1, ALDOA, ALG10, ALG10B, ALG11, ALG13, ALG1L1P,
ALG3, ALG5, ALG8, ALG9, ALK, ALKBH1, ALKBH2, ALKBH3, ALKBH4, ALKBH5, ALKBH8, ALLC, ALMS1, ALOX12P2, ALOXE3, ALPK3, ALPL, ALS2CL, AMACR, AMDHD1, AMDHD2, AMER1, AMFR, AMIGO2, AMIGO3,
AMPD3, AMZ1, ANAPC1, ANAPC10, ANAPC2, ANAPC5, ANG, ANGEL1, ANGPT1, ANGPT2, ANGPTL2, ANGPTL4, ANGPTL5, ANK3, ANKAR, ANKFY1, ANKH, ANKIB1, ANKK1, ANKLE1, ANKLE2, ANKMY1, ANKRD10, ANKRD11, ANKRD13B,
ANKRD13C, ANKRD13D, ANKRD17, ANKRD18A, ANKRD18B, ANKRD18DP, ANKRD19P, ANKRD2, ANKRD20A2P, ANKRD20A3P, ANKRD20A4P, ANKRD20A5P, ANKRD22, ANKRD30BL, ANKRD31, ANKRD34A, ANKRD36, ANKRD36B, ANKRD39, ANKRD42, ANKRD44, ANKRD46, ANKRD49, ANKRD50, ANKRD52,
ANKRD53, ANKRD6, ANKRD63, ANKRD9, ANKS6, ANO3, ANO6, ANO9, ANP32B, ANTKMT, ANTXR1, ANTXR2, ANXA11, ANXA2P2, ANXA2R, ANXA4, ANXA5, ANXA6, ANXA7, AOC2, AOX1, AP1AR, AP1G2, AP1S2, AP1S3,
AP2A2, AP3B1, AP3M1, AP3M2, AP3S1, AP4B1, AP4E1, AP4M1, AP5M1, AP5S1, APAF1, APBA1, APBA2, APBA3, APBB1, APBB1IP, APBB2, APBB3, APEH, API5, APLF, APLN, APLP2, APMAP, APOA1,
APOA5, APOB, APOBEC3B, APOBEC3C, APOBEC3F, APOC1, APOE, APOL2, APOL5, APOM, APOO, APP, APRT, AQP3, AQP6, AQP7, AQR, AR, ARAF, ARAP1, ARB2A, ARC, ARF3, ARF4, ARF5,
ARF6, ARFGAP2, ARFGEF2, ARFIP1, ARFRP1, ARG2, ARHGAP10, ARHGAP11A, ARHGAP11B, ARHGAP12, ARHGAP19, ARHGAP19-SLIT1, ARHGAP20, ARHGAP21, ARHGAP22, ARHGAP24, ARHGAP26, ARHGAP27, ARHGAP29, ARHGAP40, ARHGAP42, ARHGAP5, ARHGAP5-AS1, ARHGAP6, ARHGDIA,
ARHGEF1, ARHGEF12, ARHGEF16, ARHGEF17, ARHGEF2, ARHGEF3, ARHGEF39, ARHGEF40, ARID1B, ARID2, ARID4B, ARID5A, ARID5B, ARIH1, ARIH2, ARIH2OS, ARK2N, ARL15, ARL2, ARL2-SNX15, ARL2BP, ARL3, ARL4A, ARL5C, ARL6,
ARL6IP1, ARL6IP4, ARL6IP6, ARL8B, ARMC10, ARMC12, ARMC5, ARMCX5, ARMCX5-GPRASP2, ARMCX6, ARMH1, ARPC1A, ARPC3, ARPC4, ARPC4-TTLL3, ARPC5, ARPC5L, ARPP19, ARRB1, ARRB2, ARRDC1-AS1, ARRDC3, ARSA, ARSB, ARSI,
ARSJ, ARSK, ART4, ARTN, ARV1, ASAH1, ASAP1, ASAP2, ASAP3, ASB3, ASB6, ASB7, ASB8, ASB9P1, ASF1A, ASF1B, ASIC1, ASNS, ASNSD1, ASPHD1, ASTL, ASTN2, ATAD1, ATAD2, ATAD2B,
ATCAY, ATE1, ATF1, ATF4, ATF6, ATF7IP, ATG101, ATG12, ATG13, ATG16L1, ATG16L2, ATG2A, ATG3, ATL1, ATL2, ATL3, ATM, ATMIN, ATN1, ATOH7, ATOH8, ATOSA, ATOSB, ATOX1, ATP10D,
ATP12A, ATP1B1, ATP1B3, ATP2A2, ATP2B2, ATP2B4, ATP5F1D, ATP5F1E, ATP5MC2, ATP5MC3, ATP5ME, ATP5MG, ATP5MJ, ATP5PF, ATP6V0A1, ATP6V0B, ATP6V0CP3, ATP6V0D1, ATP6V0E1, ATP6V0E2, ATP6V1A, ATP6V1C1, ATP6V1D, ATP6V1F, ATP6V1G1,
ATP6V1G2, ATP7A, ATP7B, ATP8B2, ATP8B3, ATP9A, ATPAF2, ATRNL1, ATXN1, ATXN2, ATXN2L, ATXN3, ATXN7L1, ATXN7L2, ATXN7L3, ATXN7L3B, AURKAIP1, AVIL, AVPI1, AVPR1A, AXIN1, AXIN2, AZGP1P1, AZI2, AZIN1,
B2M, B3GALNT2, B3GALT4, B3GALT6, B3GAT2, B3GAT3, B3GLCT, B3GNT2, B3GNT7, B3GNT9, B4GALNT1, B4GALT1, B4GALT4, B4GALT6, B4GALT7, BACC1, BACE1, BACE2, BACH2, BAD, BAG1, BAG2, BAG3, BAG5, BAHCC1,
BAIAP2, BAIAP2L1, BAK1, BAMBI, BANF1, BANK1, BANP, BARX2, BASP1, BATF2, BATF3, BAZ1A, BAZ2A, BBIP1, BBOX1, BBS10, BBS12, BBS5, BCAM, BCAP29, BCAP31, BCAR3, BCAS4, BCAT1, BCAT2,
BCKDHB, BCL11A, BCL11B, BCL2, BCL2L1, BCL2L11, BCL2L12, BCL2L13, BCL6B, BCL7C, BCL9, BCLAF1, BCO2, BCOR, BCR, BCRP2, BCS1L, BDH2, BDNF, BDNF-AS, BDP1, BECN1, BEND3, BEND6, BEST4,
BGN, BHLHE40, BHLHE41, BHMT, BICD2, BICDL1, BICDL2, BICDL3P, BIK, BIN1, BIRC2, BIRC3, BIRC7, BIVM, BKGD, BLID, BLM, BLOC1S3, BLOC1S4, BLOC1S5, BLOC1S5-TXNDC5, BLVRB, BMF, BMP1, BMP2,
BMP6, BMPER, BMPR1A, BMPR1B, BNC2, BNIP1, BNIP2, BNIP3L, BOD1, BOD1L1, BOLA3, BOLA3-DT, BOLL, BOP1, BORCS6, BPGM, BPI, BPIFA2, BPTF, BRAF, BRAP, BRAT1, BRCA1, BRD4, BRD7,
BRD8, BRF2, BRI3, BRI3BP, BRINP3, BRIX1, BRK1, BRPF1, BRPF3, BRWD3, BSDC1, BSN, BSN-DT, BSPRY, BTBD1, BTBD17, BTBD18, BTBD19, BTBD7, BTBD8, BTC, BTD, BTF3, BTG1, BTN1A1,
BTN2A1, BTN2A2, BTN2A3P, BUB3, BYSL, BZW1, C10orf90, C11orf16, C11orf24, C11orf71, C11orf86, C12orf42, C12orf56, C12orf57, C12orf71, C14orf119, C14orf132, C14orf39, C15orf40, C15orf61, C16orf86, C16orf95, C17orf107, C17orf58, C17orf75,
C18orf54, C19orf12, C19orf25, C19orf73, C1GALT1, C1orf115, C1orf122, C1orf174, C1orf220, C1orf35, C1orf50, C1orf52, C1orf54, C1orf56, C1QB, C1QBP, C1QC, C1QL1, C1QL2, C1QL3, C1QL4, C1QTNF1, C1R, C1RL, C1RL-AS1,
C1S, C20orf203, C20orf96, C21orf58, C22orf31, C2CD3, C2CD4A, C2CD5, C2orf42, C2orf66, C2orf81, C3orf18, C3orf36, C3orf49, C3orf52, C4orf46, C5orf15, C5orf22, C6orf89, C8G, C8orf34, C8orf76, C8orf82, C9orf163, C9orf40,
C9orf43, C9orf50, CA1, CA11, CA13, CA14, CA2, CAAP1, CAB39, CAB39L, CABCOCO1, CABLES2, CABP1, CACHD1, CACNA1C, CACNA1G, CACNA1S, CACNA2D1, CACNB3, CACNG3, CACNG7, CACYBP, CADM1, CADM2, CADPS,
CADPS2, CAGE1, CALB2, CALCB, CALHM5, CALM1, CALM2, CALR, CALU, CAMK1D, CAMK2D, CAMK4, CAMKK2, CAMKMT, CAMLG, CAMTA1, CAMTA2, CAND1, CAPG, CAPN1, CAPN15, CAPN5, CAPN7, CAPRIN2, CAPSL,
CAPZA2, CARD6, CARD8, CARD9, CARINH, CARM1, CARNMT1, CARS1, CARS2, CARTPT, CASC2, CASD1, CASKIN1, CASKIN2, CASP10, CASP2, CASP3, CASP6, CASP7, CASP8, CASP9, CAST, CATIP, CATSPER4, CATSPERD,
CATSPERG, CATSPERT, CAV1, CBARP, CBL, CBLC, CBLL1, CBLN2, CBR4, CBX2, CBX3P2, CBX4, CBX6, CBY3, CC2D1B, CC2D2B, CCBE1, CCDC107, CCDC110, CCDC117, CCDC124, CCDC127, CCDC142, CCDC144A, CCDC144BP,
CCDC144CP, CCDC144NL, CCDC148, CCDC149, CCDC150, CCDC163, CCDC171, CCDC175, CCDC178, CCDC18, CCDC180, CCDC184, CCDC24, CCDC28B, CCDC34, CCDC38, CCDC39, CCDC42, CCDC43, CCDC47, CCDC59, CCDC6, CCDC63, CCDC66, CCDC69,
CCDC7, CCDC71L, CCDC73, CCDC80, CCDC83, CCDC85A, CCDC85B, CCDC87, CCDC88A, CCDC88B, CCDC88C, CCDC90B, CCDC92, CCDC93, CCDC97, CCDC9B, CCER1, CCL1, CCL27, CCN1, CCN2, CCNA2, CCNB2, CCND1, CCNDBP1,
CCNE2, CCNF, CCNI2, CCNJ, CCNK, CCNL1, CCNL2, CCNO, CCNP, CCNT1, CCNT2, CCNYL1, CCP110, CCPG1, CCR1, CCR10, CCR5, CCR9, CCS, CCT2, CCT3, CCZ1, CCZ1B, CD14, CD160,
CD164, CD209, CD22, CD24, CD274, CD276, CD2BP2, CD300LG, CD38, CD55, CD58, CD6, CD72, CD80, CD82, CD83, CD8A, CDA, CDADC1, CDC123, CDC14A, CDC14B, CDC16, CDC20, CDC20B,
CDC25B, CDC26, CDC27, CDC34, CDC37, CDC37L1, CDC40, CDC42, CDC42BPA, CDC42BPB, CDC42BPG, CDC42EP1, CDC42EP2, CDC42EP4, CDC42SE1, CDC42SE2, CDC7, CDC73, CDCA3, CDCA4, CDCA7, CDCA7L, CDCA8, CDH11, CDH12,
CDH13, CDH2, CDH22, CDH23, CDH24, CDH3, CDH4, CDH9, CDIN1, CDIPT, CDK10, CDK11A, CDK11B, CDK13, CDK14, CDK17, CDK18, CDK20, CDK2AP1, CDK3, CDK5, CDK5RAP1, CDK5RAP3, CDK6, CDK7,
CDK8, CDK9, CDKL1, CDKL4, CDKN1C, CDKN2A, CDKN2A-AS1, CDKN2B, CDKN2B-AS1, CDKN2C, CDKN3, CDON, CDR2L, CDRT15P3, CDS1, CDS2, CDV3, CDX1, CDYL2, CEACAM1, CEACAM3, CEACAM5, CEACAM6, CEACAM8, CEBPA,
CEBPB, CEBPD, CEBPE, CEBPZ, CEL, CELF1, CELF2, CELF3, CELF5, CELSR1, CELSR3, CEMIP, CENATAC, CEND1, CENPA, CENPB, CENPF, CENPL, CENPM, CENPN, CENPO, CENPS, CENPS-CORT, CEP104, CEP120,
CEP126, CEP135, CEP152, CEP162, CEP19, CEP350, CEP57, CEP57L1, CEP70, CEP85, CEP95, CERCAM, CERK, CERKL, CERS1, CES3, CETN3, CETN4P, CFAP126, CFAP184, CFAP20, CFAP206, CFAP210, CFAP276, CFAP299,
CFAP410, CFAP418, CFAP46, CFAP52, CFAP58, CFAP68, CFAP69, CFAP73, CFAP77, CFAP90, CFAP95, CFAP97D1, CFD, CFL1, CFL1P1, CFLAR, CFLAR-AS1, CFP, CGB1, CGB2, CGB7, CGRRF1, CHAC1, CHAC2, CHAF1A,
CHCHD10, CHCHD4, CHCHD5, CHCHD6, CHCT1, CHD1L, CHD2, CHD3, CHD4, CHD7, CHD9, CHDH, CHEK1, CHGB, CHLSN, CHMP4A, CHMP4C, CHMP5, CHN1, CHP1, CHPT1, CHRM1, CHRNA1, CHRNA3, CHRNA5,
CHRNA7, CHRNB4, CHRND, CHRNE, CHST11, CHST12, CHST13, CHST15, CHST2, CHST7, CHSY3, CHUK, CIAO1, CIAO2A, CIART, CIB1, CIB2, CIDEB, CILP, CIMIP2C, CIMIP5, CIRBP, CIRBP-AS1, CIROZ, CISD3,
CISH, CITED2, CIZ1, CKAP4, CKAP5, CKB, CKLF, CKLF-CMTM1, CKS1B, CLASP2, CLASRP, CLCF1, CLCN2, CLCN3, CLDN1, CLDN11, CLDN2, CLDN23, CLDN6, CLDN9, CLEC11A, CLEC12B, CLGN, CLIC3, CLIC4,
CLIP1, CLIP3, CLN3, CLOCK, CLP1, CLPB, CLPX, CLSPN, CLSTN2, CLTA, CLTB, CLU, CLUL1, CLXN, CLYBL, CMAHP, CMC1, CMIP, CMKLR1, CMPK1, CMPK2, CMSS1, CMTM2, CMTM3, CMTM4,
CMTM8, CMTR2, CNDP2, CNEP1R1, CNIH1, CNKSR2, CNKSR3, CNN3, CNNM2, CNNM3, CNNM4, CNOT10, CNOT11, CNOT4, CNOT6, CNOT6L, CNOT8, CNPPD1, CNPY1, CNPY2, CNTFR, CNTN5, CNTNAP1, CNTNAP2, CNTNAP4,
CNTNAP5, CNTROB, COA8, COBLL1, COCH, COG1, COG2, COG3, COG5, COG6, COG8, COIL, COL11A1, COL12A1, COL13A1, COL14A1, COL16A1, COL18A1, COL18A1-AS1, COL19A1, COL1A1, COL1A2, COL20A1, COL21A1, COL22A1,
COL23A1, COL26A1, COL27A1, COL5A1, COL5A2, COL6A2, COL6A4P1, COL8A1, COL8A2, COL9A2, COLCA1, COLEC11, COMMD2, COMMD6, COMMD8, COMTD1, COPRS, COPS4, COPS5, COPS7B, COPS8, COPZ1, COPZ2, COQ10A, COQ10B,
COQ2, COQ6, COQ8B, CORIN, CORO1C, CORO2A, CORO2B, CORO7, CORO7-PAM16, COTL1, COX11, COX14, COX15, COX18, COX20, COX4I1, COX6A1, COX6C, COX7A2L, COX7B, COX8A, COXFA4L3, CPA1, CPE, CPEB1,
CPEB3, CPEB4, CPED1, CPN2, CPNE1, CPNE2, CPNE3, CPNE4, CPNE5, CPNE7, CPNE8, CPS1-IT1, CPSF1, CPT1B, CPT1C, CPT2, CPZ, CR2, CRABP2, CRACR2A, CRB2, CRBN, CRCP, CREB1, CREB3L1,
CREB3L2, CREB3L4, CREB5, CREBBP, CREBRF, CREBZF, CREG2, CRELD1, CREM, CRH, CRHBP, CRIM1, CRIP1, CRIP3, CRIPT, CRISPLD1, CRK, CRKL, CRLF3, CRLS1, CRNDE, CRTC2, CRTC3, CRY1, CRY2,
CRYBB2P1, CRYBG1, CRYM, CRYZ, CSDE1, CSF1, CSF1R, CSF3, CSH2, CSHL1, CSK, CSMD3, CSNK1A1, CSNK1G1, CSNK1G2, CSNK2A2, CSPP1, CSRNP3, CSRP2, CST1, CST9, CSTF2, CSTF3, CT45A1, CT45A6,
CT62, CTBP2, CTCF, CTCFL, CTDSPL2, CTH, CTHRC1, CTIF, CTNNA2, CTNNA3, CTNNB1, CTPS1, CTR9, CTRL, CTSA, CTSO, CTTNBP2, CTTNBP2NL, CTU1, CTXN1, CUL5, CUTA, CUTC, CUX1, CUX2,
CWC27, CXADR, CXCL11, CXCL12, CXCL2, CXCL3, CXCL5, CXCR4, CXCR5, CXorf38, CXorf58, CXorf66, CXXC1, CXXC5, CYB561, CYB561D1, CYB561D2, CYB5A, CYB5D1, CYB5R1, CYB5R3, CYB5R4, CYBRD1, CYC1, CYP11A1,
CYP1B1, CYP20A1, CYP26A1, CYP26C1, CYP27B1, CYP2A6, CYP3A7, CYP46A1, CYP4V2, CYP51A1, CYP7B1, CYREN, CYRIB, CYS1, CYSTM1, CYTH1, CYTH3, CYTH4, CYTL1, D2HGDH, DAAM1, DAAM2, DAB1, DAB2, DACT3,
DAD1, DAGLA, DALRD3, DAPK1, DAPK2, DAPK3, DARS2, DAZAP1, DAZAP2, DBIL5P, DBNDD1, DBP, DCAF10, DCAF12, DCAF13, DCAF15, DCAF17, DCAF5, DCAF6, DCAF7, DCC, DCLK3, DCLRE1A, DCLRE1B, DCLRE1C,
DCTD, DCTN1, DCTN2, DCTN6, DCTPP1, DCUN1D4, DCXR, DDAH1, DDAH2, DDB1, DDHD1, DDHD2, DDIAS, DDIT3, DDIT4, DDN, DDOST, DDR2, DDX1, DDX10, DDX11, DDX18, DDX20, DDX21, DDX23,
DDX27, DDX28, DDX3X, DDX42, DDX46, DDX47, DDX5, DDX50, DDX52, DDX55, DDX6, DDX60, DEAF1, DECR1, DECR2, DEDD, DEDD2, DEF6, DEF8, DEFB121, DEFB123, DEFB132, DEK, DEMA1, DENND1C,
DENND2C, DENND3, DENND4B, DENND6B, DENR, DEPDC1B, DEPP1, DEPTOR, DESI2, DET1, DFFB, DGAT1, DGAT2, DGCR5, DGCR6, DGKA, DGKD, DGKH, DHFR, DHODH, DHPS, DHRS13, DHRS4, DHRS4-AS1, DHRS4L1,
DHRS7, DHTKD1, DHX34, DHX35, DHX8, DHX9, DIAPH1, DIAPH2, DICER1, DICER1-AS1, DIO3, DIP2B, DIPK1A, DIPK2A, DIRAS1, DIRAS2, DIRAS3, DIRC3, DISP1, DISP2, DKC1, DKK1, DKK2, DKKL1, DLEC1,
DLEU1, DLG4, DLK2, DLL3, DLL4, DLX1, DLX2, DLX3, DMAC2, DMAC2L, DMAP1, DMC1, DMKN, DMPK, DMRTA1, DMTN, DMXL2, DNAAF1, DNAAF2, DNAAF3, DNAAF9, DNAH10, DNAH7, DNAI7, DNAJA4,
DNAJB2, DNAJB8-AS1, DNAJC11, DNAJC15, DNAJC16, DNAJC21, DNAJC22, DNAJC6, DNASE1, DNER, DNLZ, DNM1, DNM1L, DNM2, DNMBP, DNMT3A, DNMT3B, DNPEP, DNPH1, DNTTIP1, DOC2GP, DOCK3, DOCK4, DOCK5, DOCK6,
DOCK9, DOK2, DOP1A, DPAGT1, DPEP3, DPF2, DPF3, DPH1, DPH2, DPH6, DPH7, DPP3, DPP8, DPP9, DPY19L1, DPYSL3, DPYSL5, DRC12, DRC2, DRC8, DRD1, DRD3, DROSHA, DSC2, DSE,
DSEL, DSN1, DSTN, DTD1, DTL, DTWD1, DTWD2, DTX4, DUS2, DUS4L, DUSP1, DUSP10, DUSP11, DUSP12, DUSP13B, DUSP14, DUSP16, DUSP18, DUSP2, DUSP23, DUSP28, DUSP3, DUSP4, DUSP5, DUSP7,
DUSP9, DUT, DVL1, DYNC1I2, DYNC1LI2, DYNC2H1, DYNLL1, DYNLL2, DYRK2, DYRK3, DYSF, DZIP1L, DZIP3, E2F1, E2F2, E2F3, E2F5, E4F1, EAF1, EARS2, EBF1, EBF2, ECD, ECE2, ECHDC2,
ECI1, ECSIT, EDAR, EDEM2, EDIL3, EDN1, EDN2, EEA1, EEF1A2, EEF1D, EEF2, EEF2K, EEIG2, EFCAB10, EFCAB11, EFCAB12, EFEMP2, EFHD1, EFNA4, EFNB1, EFNB2, EFR3B, EGFEM1P, EGFLAM, EGLN2,
EGR1, EGR2, EGR3, EGR4, EHBP1L1, EHD1, EHD2, EHD3, EHD4, EHMT1, EI24, EID2, EID2B, EIF1, EIF1AD, EIF1B, EIF2B4, EIF2B5, EIF2D, EIF2S1, EIF2S3, EIF3F, EIF3G, EIF3I, EIF3J,
EIF4E, EIF4E2, EIF4EBP1, EIF4EBP3, EIF4ENIF1, EIF5, EIF5B, ELAVL3, ELF3, ELF4, ELF5, ELFN1, ELFN2, ELK4, ELL, ELL2, ELL3, ELMO1, ELMO2, ELMO3, ELMOD1, ELMOD2, ELN, ELOF1, ELOVL1,
ELOVL2, ELOVL4, ELOVL7, ELP6, EMB, EMC1, EMC6, EMC8, EMC9, EME2, EMID1, EMILIN1, EML3, EML5, EML6, EMP2, EMSY, ENC1, ENDOG, ENDOV, ENG, ENKD1, ENO1, ENO1-AS1, ENOPH1,
ENOSF1, ENOX1, ENPP1, ENTPD4, ENTPD6, ENTPD7, ENTREP2, ENTREP3, EOGT, EOLA2, EOMES, EP300, EP400, EPAS1, EPB41L2, EPB41L4A, EPB41L4A-AS1, EPB41L4B, EPC1, EPC2, EPCIP-AS1, EPDR1, EPGN, EPHA1, EPHA2,
EPHA4, EPHA5, EPHA6, EPHB1, EPHB2, EPHB3, EPHB4, EPHB6, EPHX1, EPHX3, EPHX4, EPM2AIP1, EPN3, EPO, EPOR, EPPIN, EPPIN-WFDC6, EPRS1, ERAP1, ERBB3, ERBIN, ERC1, ERC2, ERCC4, ERCC5,
ERCC6, ERCC6L2, EREG, ERGIC1, ERGIC3, ERI2, ERICH6, ERLEC1, ERLIN2, ERMARD, ERMN, ERMP1, ERP27, ERP29, ESAM, ESCO1, ESM1, ESPL1, ESPN, ESR2, ESRP1, ESRP2, ESRRA, ESS2, ESX1,
ESYT1, ESYT2, ETFDH, ETNPPL, ETS2, ETV1, ETV6, ETV7, EVA1C, EVC, EVC2, EVI5L, EVPLL, EWSR1, EXD1, EXD3, EXO1, EXOC2, EXOC5, EXOC7, EXOC8, EXOG, EXOSC1, EXOSC2, EXOSC3,
EXOSC6, EXOSC8, EXT1, EXT2, EXTL3, EYA1, EYA3, EYA4, EZH1, F10, F11R, F2R, F2RL1, F5, FABP3, FABP5, FADS1, FADS2, FADS3, FAF1, FAF2, FAHD2A, FAIM2, FAM107A, FAM107B,
FAM111A, FAM114A2, FAM117A, FAM117B, FAM120A, FAM120AOS, FAM124A, FAM131C, FAM133B, FAM13B, FAM149A, FAM149B1, FAM151B, FAM156A, FAM161B, FAM162A, FAM162B, FAM167A, FAM167B, FAM171A1, FAM171A2, FAM171B, FAM177B, FAM184A, FAM193A,
FAM193B, FAM194C, FAM199X, FAM201A, FAM20A, FAM20C, FAM215A, FAM216A, FAM217B, FAM220A, FAM221A, FAM222A, FAM225A, FAM225B, FAM227B, FAM229B, FAM241A, FAM241B, FAM32A, FAM3C, FAM43A, FAM47E-STBD1, FAM50B, FAM53B, FAM66B,
FAM66C, FAM66D, FAM76A, FAM76B, FAM78B, FAM86DP, FAM86HP, FAM89B, FAM8A1, FANCF, FANCI, FANCM, FANK1, FAR1, FARP1, FARS2, FASN, FAT1, FAT4, FAXC, FBL, FBXW10B, FHIP1A, FHIP2A, FIMP1,
FMC1, FSAF1, FYB2, GARIN1A, GASK1B, GOLM2, GON7, GPAT4, GRK2, HAPSTR1, HDHD5, HOATZ, HROB, HYCC1, HYCC2, IFT38, INAVA, INKA1, INKA2, INSYN2A, INSYN2B, INTS15, KCNJ5-AS1, KNL1, LINC01621,
LINC02210, LINC02716, LINC02870, LINC02872, LINC02875, LINC02908, LINC02913, LINC03040, LRATD1, LRATD2, MACIR, MAIP1, MEIOC, MIDEAS, MINDY1, MINDY2, MINDY4, MIR1915HG, MIR646HG, MISO1, MIX23, MOSMO, MTNAP1, MTRES1, MUCL3,
MYG1, NALF1, NALF2, NAXD, NCBP3, NIBAN2, NICOL1, NKAPD1, ODAD1, ODAD3, ODAPH, ODR4, OTULINL, PABIR1, PCOTH, PGCKA1, PHETA2, PIERCE1, POLR1G, POPDC1, POPDC1-AS1, POU2AF3, PRMT2IP, PRXL2C, RAB5IF,
RBIS, RETREG2, RETREG3, REX1BD, RFLNA, RIGI, RIPOR1, RIPOR2, RIPOR3, RMC1, RRM2, RTL8A, S1PR3, SACK1D, SACK1H, SAXO5, SGF29, SIRAL1, SLIRP-OT1, SMIM29, SPACDR, SPMIP4, STMP1, STUM, TAFA2,
TAFA3, TAFA4, TAFA5, TASOR2, TEDC1, TEKTIP1, TENT5A, TEX55, TIMCC, TLCD3B, TLE5, TMEM121B, TMEM266, TMEM267, TRAPPC14, TRIR, TRMO, TSLIG3A, TSLIG3B, TSLIG3C, TSPOAP1, UQCC4, UQCC6, UTP25, VCF1,
VCF2, VMA22, VPS35L, VSIR, WHRN, XTBD1, YJU2, YWHAH-AS1, ZBED11, ZFTA, ZFTRAF1, ZNF22-AS1

Gene set: CTCF_brain microvascular endothelial cell_hg19_2
